uveal epithelioid cell melanoma
Homo sapiens, DISEASES (Jensen lab), experiments channel; confidence from 1 to 5

Identifier: DOID:7040
Parent terms: is a epithelioid cell melanoma; is a uveal melanoma

Genes annotated directly (3):
- EFCAB11 (EF-hand calcium binding domain 11): confidence 1, TIGA
- KCNK13 (potassium two pore domain channel subfamily K member 13): confidence 1, TIGA
- TDP1 (tyrosyl-DNA phosphodiesterase 1): confidence 1, TIGA
